Factor: GTF3C5 (general transcription factor IIIC subunit 5)
Organism: Homo sapiens
Source: GTRD 20.06 (part 1 of 2)
Method: at least one ChIP-seq meta-cluster of the factor in the promoter, -1000 to +100 bp from the transcription start site

Bound genes (5425):
FXN RNA5SP198 CTNNBL1 SLCO3A1 HMOX1 NDUFC2-KCTD14 SUGT1 FLYWCH2 HUNK THOC1 MFF-DT JMJD6 GCC2-AS1 CNTRL KNTC1 MYH10 ERCC1 CCN3 TIMM8A RAD52 NCKAP1 MSI1 AC011498.1 SH3GL1 RBM27-POU4F3
DLX5 DEPDC1 SMARCD2 TMEM51-AS1 ENSG00000224157 ZNF865 RNA5SP19 MRPS31P5 ZFHX2 EIF3M LRFN2 TMEM267 UBE2Q2 PLRG1 MIR1538 RND1 DLC1 ZNF490 KPNA5 POLR3B ABT1 GLIS3 RBM42 ENSG00000240063 SLC35A5
TNRC6C AASDH DISC1 REC8 B4GALT7 ENSG00000186854 DKKL1 GREB1L-DT MIB1 RHPN2 CASKIN2 AL355075.4 RNASE4 GPNMB WASHC4 PALMD FAM171A2 UBE2V1P4 GHET1 TMEM68 PYM1 NUFIP1 RNA5SP98 EZH2 CEP164
NKAIN3 DENND6A GFPT2 ENSG00000253603 DYNLT2 JMJD4 LRRTM1 BSG MOB1B AL513314.1 MYO18A RNA5SP368 ENSG00000234350 DENND5B ODC1 NUP43 NELFA QRSL1 ENSG00000259595 TMEM50B RNA5SP452 HAND2 SLC25A10 ENSG00000257155 AC016257.1
LAPTM4A NCAPH CRELD1 PDE6D MTCH2 ZMYND10 SEPTIN7P2 ZBTB35 KCNJ6 MSX2 ENSG00000186448 ZNF268 HAUS5 CNOT11 ZNF879 HCG15 CXXC4 ARHGEF11 NR2F2 FNDC3A NEFM HECW2 C1orf50 ALAD KCNG1
SEC24B SLC24A1 ENSG00000267475 PIGN OGFRL1 MARCHF2 FAIM MATCAP2 LOC124903629 CSDE1 TASOR2 LINC02168 LACTB DNAJC6 MAFK MIR4505 STK10 DOK4 NFU1 OLFM3 TRMT9B MFAP4 ZKSCAN1 CCNC ARL6IP1
MIIP AC245052.1 SMIM18 MYO1C INSYN2A H4C5 CROCC CINP ULBP2 SCGN GALNT15 SNTG1 VWA8 LZTS2 CCDC18 BICD1 ERI1 SH3PXD2B MIR3928 AC008403.3 FBXO30 EIF4G3 SCAF8 DKK3 HILPDA-AS1
CCDC9 AC010319.3 RNA5SP220 NSL1 ZNF385A PCDH10 CEP85 KPNA6 SYMPK BCKDK RNA5SP280 AKAP19 TP53BP2 CCDC171 SLC25A24 EPB41L2 PAM16 RPL31 ENSG00000250222 HSP90AB1 PALM2AKAP2 NACC1 ACADS NPHP3 POLE2
WSB1 SALL2 KLHDC8A CXCR4 PTENP1-AS CCDC137 SCARNA2 ENSG00000230955 CPLANE1 LOC101927661 NOSIP TRIM26 PRPH PUS1 ZNF660 ETNK1-DT PER1 TIA1 CLK3 ANXA2R GPT2 RBM10 SYBU GABPB2 CRLF3
GGA2 TSPAN12 RNA5SP505 LIN9 ATN1 AC116025.2 AC114803.1 PPP2R2D LOC124903931 DHX16 LCN8 LINC02709 CEP250 SPIDR CRISPLD1 ATPAF1 STAT2 POLG TBC1D16 FLRT2-AS1 ENSG00000263809 SNORD42B ANXA4 LMO3 GTF3C5
GPBP1L1 ENSG00000273297 WIPF1 CPLX2 DAP3 MSANTD3 VKORC1 BMP4 FBXO5 ENSG00000225216 USP18 VMA22 IL12A ENSG00000254779 ENSG00000214369 UQCRC1 PARD3 MMACHC RN7SL2 AP5B1 MTTP RNA5SP451 LINC01962 APAF1 B3GLCT
SUZ12 S100A4 ARL1 POLE ZZZ3 TK1 MIR3663 TEN1 OSBPL10 SRRM3 COX20 VSTM2A NAPA COPS4 ENSG00000255104 BX284668.6 TJP2 BCL6B SLC30A6-DT FGFBP3 AL162713.1 H2BC7 TSFM RNA5SP221 RSL1D1
PRSS35 DHTKD1 FILIP1L MYCN ADAMTS7P4 BCL7A RNA5SP243 SLAIN2 SBDSP1 BCCIP TRAPPC2L ENO1 MAP2K5-DT DENND4B KCNS3 VASH2 LINC00466 ENSG00000271714 JADE2 SERTAD3-AS1 AL162595.2 MEX3A CFL1 GTF3C2 TRAIP
TEX19 SPTSSA NFATC1 BNC2 LMNA PRPSAP1 MDP1 ROR1 RPL23A CYP51A1-AS1 PRRX1 RUSC1 BORCS5 POLDIP3 PSMB2 OTX1 RNA5SP177 L3HYPDH PMP22 PCDHAC1 ENSG00000248121 MIR449A ATG16L2 DMAC2L WDR33
ENSG00000260274 RICTOR DCTN1 RERE NUBPL ENSG00000225969 EFNB3 STK17B XPNPEP3 RPL24 SUGCT WBP4 GLB1 ASF1B EIF2B3 RASGEF1A MCAT LINC00881 RCC1L HMGA1 SLC37A4 MAT2B SCG2 DYNC2I1 ZSCAN16
YIF1B ST6GALNAC2 POT1 TMEFF2 ITGB4 PROS1 ENSG00000281126 LRRC59 OLFML3 CCDC59 SDF2L1 BNIP2 BHLHE40-AS1 ALDH7A1 LPP TSEN34 SEPTIN9 AP000944.1 RPPH1 FRZB COIL ADAMTS9 AC084082.1 ENSG00000268230 ATP1A1-AS1
MIA2-AS1 ASRGL1 TATDN1 KCNK5 ENSG00000279742 HS1BP3 CHST10 SLC39A11 METTL22 SIAH2 B4GAT1 AC051619.8 DNER FKTN-AS1 COQ5 SNAPC3 SEMA3D RNA5SP218 PSMD4 PRKCE LRRC8B KIF22 RNA5SP345 MADCAM1 ZKSCAN3
LINC00910 NOP56 RTBDN-AS1 NDST2 WSPAR NUDT19 ATP8B2 MED7 AL357140.2 GET1 CDH23 ZZEF1 ZFYVE26 MNAT1 LARP1B NR1H3 RNA5SP295 AL132801.1 AL080276.2 ZBTB45 EXOC7 LOC124906209 TRMT1 GLT8D2 ZNF324
YJU2B INTS14 PCCA EPHX1 HSD17B1 FEM1A RAB23 LUC7L2 PEX3 N4BP1 RND2 SLC9B2 MSTO1 GYG1 USP15 ENSG00000225446 QDPR COQ8B FHOD3 SNHG25 PTENP1 RNA5SP361 SNAI2 MIR4734 RBM15B
LRRC8C CUL9 PLCH1 LAMB2 AC110769.2 RNA5SP34 TM9SF3 LOC101929609 APBA1 XRCC2 PLIN2 MIR3189 SLC6A15 EPHX4 CHST13 CENPV IFNGR1 ZNF708 RAI1 NANS NBR1 RASSF4 FAM151B-DT WAC UQCC3
PTGES3L NIT2 SCAANT1 CLK2 CDRT15P3 GNPTAB TRERF1 CD151 AC061961.1 AKAP7 EVA1A ENSG00000260641 MIR99AHG UBC IST1 HSD17B6 RNA5SP289 LYPD6B ERI2 AC133552.5 SPINT2 ZBTB8B SAAL1 ENSG00000202360 NECTIN2
MYO19 RPL37 CCND1 RNA5SP283 CLINT1 ZNF799 PARP2 DOCK5 PHYH IL7 MTF1 ENSG00000200741 MLLT3 ENSG00000224128 DIS3L ABCA2 CIBAR1-DT GTF2E2 SREK1IP1 GAL3ST4 CTTN LOC124900193 ADAMTS18 TNFRSF11A NDUFA10
KLHL12 GPAT4 DHX34 TRAK1 ENSG00000267001 RP9P EMC1-AS1 LINGO1 ENSG00000244619 CGN MED13L PRMT2IP BTBD2 SSPN UBR4 ENSG00000224318 SOS1 IL12B NCR3LG1 PTPRF HSPB1 KCNC3 LOC105372244 LLGL2 ENSG00000273537
MAPK9-DT ERBIN ENSG00000251396 TTLL7 GRID2IP ENSG00000224786 GPI TOMM22 STXBP3 ARAP2 SYT16 ZNF398 METTL2A NCOA1 IFT54 CEP55 ENSG00000268870 MC1R LOC124903852 SSRP1 ZNF75D PPP1R9B CHEK2 ADAMTSL1 LINC01623
ELOA-AS1 MECR TLCD3B ELK4 CIBAR1 RNF38 NOCT FLT4 CDKN2A ANLN TPGS1 SOD2 TADA2A ENSG00000215878 RNA5SP515 CHLSN BCRP2 GRIFIN ATP6V1B1-AS1 TMEM167B ENSG00000258017 IQCE SNHG4 PXN ROBO2
HSD3B7 ZNF500 ENSG00000230658 RPL37A-DT TLCD4 ATP11B CKS1B SPACA9 ZNF25 AKAP17A RFX5 NCOR1 CREM AC108134.2 SEC22B CORO1B AC100871.2 ZNF343 RNA5SP62 MPV17L2 LRP3 CLBA1 CNTLN RPS29 RNA5SP75
AC018926.2 LOC102724087 PC BCAS3 CFAP276 ZNF775 INTU DNAJC25-GNG10 ITGA3 DISP1 MYB MAP4K4 UNC13A USF2 AC011466.1 ATP8B1-AS1 ENSG00000234323 ASGR1 AC007405.3 ZFP69B AL356488.2 AMDHD1 TMEM198B SECISBP2L TRNT1
TRDMT1 H2AZ2-DT RNVU1-31 TMEM221 PEA15-AS1 AMZ2 TATDN3 CHD9 ARL6IP5 KIAA0930 RBM28 RSBN1L MED4 PPP1R13B-DT RNA5SP164 GATAD2B RETSAT PTGFRN ENSG00000178636 TLCD3A PLD1 HCN3 NIFK MTCL2 ST6GALNAC5
DVL2 MCPH1 UNC93B1 CSTPP1 AKIRIN2 SH3BP5 AC010163.1 TBL2 PRSS23 SNX11 CCR10 MYH9-DT EFCAB10 DEXI USP13 NOP2 LUZP2 BTBD1 TMEM9 ENSG00000269145 P3H2-AS1 CCDC126 IPO11 ANP32E EFNA3
ANKEF1 ENSG00000267618 MESD AC074194.1 LUC7L3 ABHD13 RNA5SP134 AARSD1 NPTX1 TMEM107 ST6GALNAC4 BBS9 RNA5SP120 ANKRD13D KCNG3 ACTR3B AC087289.2 EPHA3 PPAN-P2RY11 PLEC FMC1 ENSG00000229204 APOOL AP2A2 PEX5L
SETDB1 PDCD5 RNA5SP402 NDUFB2 SDHAP4 CD72 ENSG00000263884 ADAMTS6 NFKB2 LINC01322 DNAJC25 MARCHF4 MIR6790 LONP1 MAP4 PSPH LDLRAD3 TMBIM6 SEMA3A RNA5SP213 RTKN RBM12B XPO5 PSMC4 CCSER1
HSCB ATP8B3 CACHD1 ABHD14A-ACY1 PSME3 SDHC RCOR1 MARCHF7 HELLS TBCC PIGZ ACER2 SWAP70 THRAP3 NFXL1 PSMB4 ACOT9 TRIT1 EMB MTFP1 TNRC6C-AS1 LMNB1 UQCC6 AL139424.1 RABGEF1
DNAJC24 LRATD2 CYP27C1 RPL37A KPNA2 PIK3C2B TSACC ENSG00000279901 CALM1 PGLS RNA5SP511 CDC42SE1 RPL27 CCT3 DMTN SNTB2 RASSF3 ZFAND1 SH3BP1 PIGBOS1 ENSG00000268750 AC090630.1 AHSA2P CCT4 RPL9
ILF2 CBFB CARMIL2 RNF130 DIRC3 AC005828.3 COL4A1 DDX19A ENDOG GCLC CNST P2RX4 TMEM201 RP9 LBHD1 ENSG00000280040 MEX3B ENSG00000223559 ATP6V0D1 ZNF385D CHST15 TMC5 TUBGCP3 PTPN11 ADGRB3
RNA5SP481 MAP7D1 GSTP1 FAM169BP ZNF843 AC104985.1 EIF4ENIF1 CBX4 TRPM7 MRPS21 FBXO31 SUPT5H ARHGAP17 CSMD2 TYK2 AKAP12 NOL12 TRBV6-1 B4GALT6 FZD8 HDGF PAIP1 SDHD ENSG00000234233 MRPL45
USP53 CHRNA3 ZMPSTE24 UNC5C PTPRA SLC16A9 ENSG00000233825 AC233992.3 RNA5SP50 ATP6V1B2 ETS2 SIRT1 RASSF8-AS1 AC118553.1 ENPP3 ARPC2 KLRG1 DVL3 ANKH AC091045.1 DTD1 WDR87 NKD2 RNU5E-1 ZMYND11
NCAM2 MMP11 ZNF319 RPL39 STX16 SEM1 KIRREL3 METAP1D SNAPIN MED23 RTN4IP1 GALK1 ADNP2 RNF187 TTC23L-AS1 FGF9 BLTP3B-DT ENSG00000279140 ENSG00000248587 RNA5SP532 DBP LOC102546299 ENSG00000275406 SLC7A6 LRP6
WDR89 ZNF121 DECR1 SNHG16 AKR1A1 ADGRL1 FRS3 BAMBI BBS12 CENPB PIK3R2 ZNF706 TRIM28 PLCB4 ARID2 RPL41 ENSG00000258691 NAGLU C9orf40 TRIM23 RGS17 ZNF282 AL359710.1 DDX1 NME1-NME2
NFRKB ENSG00000259347 SAP30L-AS1 RWDD2B TTC28 LRP11 MAP2K6 MSH6 NR2C1 RBM12 RNU7-27P TIAM2 TIPIN SAR1A AKAP1 ARHGEF2 KIAA2013 MTF2 PREB PPEF1 DNAH2 TWSG1 MAPRE2 SPTAN1 RNVU1-6
ESRRG CYB5D1 NLE1 TCTN1 AC068205.2 ASCL1 NRXN3 TTC21B SLCO5A1-AS1 RNF34 SCMH1 BCL9 C19orf12 TP53I11 SPECC1-DT CAPNS1 ANTXR2 KDELR2 ENSG00000226435 ACAD10 HSD11B1L ENSG00000214347 PLCXD1 PYGO1 PPIP5K2
ENSG00000250979 AL117379.1 DEPDC7 ALAS1 ENSG00000261348 SAFB2 SPG11 TRIM47 DHX29 ENSG00000281311 UNC5D NR4A3 POLR2L INKA2 OS9 NSUN3 IFI35 UBOX5 MDM4 DMGDH TMEM37 RAVER2 ENSG00000228782 ANKRD24 TRIM36
ENSG00000259053 CNTN1 LOC105371240 EFCAB11 NTNG1 PEX26 CLDN6 DNM1P46 SVIL-AS1 PRKAG2 LINC03146 AC104187.1 ESYT2 TMEM182 SAMD4A LRRC4C UNKL-AS1 ZDHHC1 MBD3 CUL3 COX6B1 DMRTA1 AP3B1 RHOQ MIR4525
JAGN1 GPHRA LCT-AS1 CERCAM ECSIT AC022509.3 ENSG00000204860 TRIB1 TET1 EXTL3 SCARA3 TMEM106C RFK TYW3 POLR3A HEXIM1 ANKRD31 CELF2 PDE8A MIR3908 DPY19L4 POU6F2 KAT6B NOM1 KCTD6
CENPT ZNF443 TRAPPC3 MAPK14 ENSG00000224680 TTL ENSG00000255508 ENSG00000256206 KIF27 CHGB ENSG00000283064 IL11RA NDUFC1 SCMH1-DT CDC14A ZEB2-AS1 DPY19L3-DT RFC2 AL392172.1 BRME1 ST3GAL5 ENSG00000230555 GALNS UXT-AS1 PRKDC
RNU2-2 EFEMP1 AL162386.2 TLE2 RAP1B CDC42SE2 ZHX1 PLEKHB2 METTL1 ZBED4 EEPD1 ATP6V0A1 GLTP CLDND2 ENSG00000273179 AC034102.6 BTG1 SCCPDH RAPGEF2 ATG3 HAUS5-DT AKAP2 CTSV ITGB8 PUSL1
ZIC4 RTTN LHFPL6 FYTTD1 MTHFD1L GDE1 AGTRAP DUSP18 STUM CCDC13 PAIP2B ENSG00000266441 SP3 SELENOM ENSG00000271002 FNDC3B CHRNA7 RAB30-DT RCCD1 BRK1 CASC3 RNVU1-2A HSPA4L ASB16-AS1 GPR160
ENSG00000176700 UBE2E1 RAD9A PCAT7 LOC105371899 AC009961.1 RNA5SP21 CUEDC2 ENSG00000231188 NUF2 ENSG00000254333 COA1 H3C9P FAM8A1 FRAT1 GRB2 STRADB DOT1L RUFY2 FKBP9 ENSG00000283143 EFTUD2 ADD2 NBEAL1 GNG12-AS1
CALB1 PHTF1 RIIAD1 MCM8-AS1 YAE1 RASGEF1C GNA11 VSIG10 RIOK3 RPL35A PSMC3 SCP2 EWSAT1 ATXN7L2 AC106789.1 CDK5RAP3 AC010761.6 ADPGK NSMCE1-DT PIGO RNF114 GNG7 SBDS CHMP6 QTGAL
C22orf46P ZFAND6 FRG1 SLC25A19 ENSG00000217862 EML3 STIM2-AS1 ACAP1 UTP3 KIF18A ZBTB6 RNA5SP366 CA11 TMBIM4 SOS2 RN7SL525P ENSG00000225513 TBL3 ZMAT4 DMAC2 RNA5SP65 ACKR2 CCDC117 DHRS13 ATP6V0E1
MTMR9 LRRC20 Metazoa_SRP HOMEZ RFX5-AS1 USB1 SART1 EEF1A1 STAT3 PODN MND1 LARP7 SNRPC ECE1 UBXN7 ZNF675 DPYSL5 BMP1 ATAD2 WDR17 TENM2 RAB13 NCOA3 FAM133B ENSG00000229291
LHX2 TRIM52 MAP3K5 RNY4 AP5S1 ABCB6 NKIRAS2 BACE1 DDHD2 CORO1C AP001107.5 GPCPD1 RAB33B-AS1 YWHAH PTPA AC100835.1 RSAD2 NBPF12 SLC10A3 PIGG NPEPPS RNF150 TTC39B UBXN1 MIR124-1HG
LOC100287808 IQGAP1 FRAS1 ENSG00000228274 GHRHR MIR5695 ENSG00000255872 LINC01140 TRPM3 PRKACB RNA5SP449 SRD5A3 ENSG00000199415 ENSG00000248161 E2F2 TET3 MYLIP MAP3K20 ITPRID2 CUL5 RNA5SP215 RPL7 APPL1 FAM169A OTUB1
ENSG00000250634 IRAG1-AS1 DNAJB6 DNPH1 NDEL1 OTOP2 DTWD2 PPDPF GLYCTK SPATA7 CHMP1B GGCTP1 SHBG PDGFC ELMOD3 HNRNPR LOC105374971 USP39 ZNF587B MIR5708 PRDM5 YAE1-DT GRTP1 TBC1D5 BMPR2
SNRPD1 TIGD1 C1orf35 H2AC21 COL25A1 RNF144A CARMIL1 TCF12 LRP1B DEF8 PRUNE2 KCNH1 TESC ENSG00000234076 RNA5SP502 USP45 VPS13C FUBP1 ENSG00000233203 SAMD5 ROGDI SCPEP1 COPS6 ALDH16A1 N4BP2L2
ADAT2 ACADM TOM1L1 BEND5 SPECC1 CCDC43 AC091212.1 HDAC7 CDK9 NCOR2 GCNT1 MAIP1 LPAR1 OSBP2 GPR199P LPGAT1-AS1 GIPC1 ENSG00000251279 AL157813.1 MRPS5 RCN3 RBCK1 AC239800.2 OGFOD3 LIAT1
ENSG00000273025 ST8SIA2 RNU4-2 GEMIN4 PXK SPATA6L LSM10 AC026688.2 CXCL12 CCDC85A ENSG00000251131 ENSG00000232065 FNTB ZNF497 ZNF609 AC005520.5 CHD7 ENSG00000280122 ISCA1 ASPSCR1 PXN-AS1 SPRY1 RGS5 HSPA6 DENND6A-DT
HTR7 MAGI3 FRMD4B WNT9B MIR4500HG ADAMTS12 RNA5SP431 CFAP46 LTA4H ENSG00000270804 CISTR UNKL ADGRB2 SLC11A2 SNHG26 CABLES2 PTCH2 ENSG00000240429 HIGD1A BCAT1 RXYLT1 QTRT1 VEGFA C2orf92 FEV
ANKRD6 APCDD1L-DT ZNF714 STARD5 VPS37D ZNF627 FZD2 DPYSL3 FAM168B SMPD4 PPP1CB NTNG2 PCYT1A RPP25L KIF1B FAM167A CAPN1 RNU4ATAC EIF2B1 AL358790.1 NIPAL1 MED18 NKAP MIS18BP1 MAX
BECN1 ATP6V1E1 KIAA1191P2 SNHG5 MIR449B SEMA6A LTBP1 MIR1273C SCG3 AL049796.1 FLNB ZNF852 COL25A1-DT TLL2 ANKLE2 NRP1 LINC01192 INO80C MGAT4B PTPN9 GTF2F1 NMB ACVR1 SLC12A1 DNAJC27
RANBP2 PLK3 SLC25A16 PCBD2 ENSG00000163156 ARID3C BCL2L11 RNF24 TCAF1 RALYL EP400 NUTM2A-AS1 CABP1 NDUFAB1 SERAC1 ALOX12B RAPGEF1 MCM6 SLC39A1 SNORD48 USP30 MTMR14 RN7SK PFN2 VTCN1
AC006148.1 NOA1 TBC1D14 ANKIB1 UGGT1 RNA5SP146 PRSS27 ZNF684 DENR CDC42BPG RNA5SP322 AAK1 ACSL3 NECAP2 USHBP1 ZSCAN9 ZDHHC5 AC254629.1 LINC01600 TMTC1 CNOT4P1 TMEM45A ENSG00000203804 OGT PTGES3L-AARSD1
METTL26 VANGL1 PEBP1 FMO5 NCBP1 ENSG00000111850 AZIN2 TYMS ZDHHC20 PIK3R3 PRKAB2 B4GALNT3 SNORA57 BAZ2A SMG6 GRM8 HNRNPUL1 BRF1 HECTD2 RNA5SP304 NDUFS7 PNRC2 HAND2-AS1 DDA1 TRIM62
RNF168 GALK2 CSMD3 EPOR AANAT AVL9 IFNAR1 POLR1F ENTREP3 ACTN1 PCTP PLPPR1 ZBTB3 ENSG00000234062 AL033528.2 TRABD TAOK1 ADCK5 LUZP1 AC006483.2 ZKSCAN8 RMDN3 VPS36 ADCYAP1 YTHDF2
KIF2C AC016027.1 RNF216 MFN1 RNA5SP55 THAP11 MDH1B ZYX CD58 KEAP1 ENSG00000281348 SRRM4 ABHD6 INTS12 TEC ACP2 SMIM15 MRPL35 PSMG3 CHD8 RNGTT NHERF1 EIF5A RAC1 DEPDC1-AS1
NTRK2 OIP5 IRF9 SAP30 LINC02029 MRAS NFKBIL1 ENSG00000228616 TMSB4XP4 TRMT112 PPAN BEND3 TCTN3 ENSG00000259827 TRAK2 CTBP1-DT PIGL ENSG00000256861 SF1 CTPS2 ELAPOR1 HIP1 NDUFA12 SOX11 ZNF71
ZNF3 RAB5C KIF21A ZNF546 PDE4B ZNF875 RNA5SP199 TPRA1 ST6GAL2 PDP2 BANP CTIF DNAAF3 PLPP3 NAPEPLD ATF1 RNA5SP29 IFT46 ZCCHC8 SPAG8 TLE1 TMEM222 ATXN7 AC025162.2 ZNF410
SHLD3 IFI30 BIVM RELT UBE2Q2P1 OLFML2B TMEM62 LOC124903667 C8orf76 ENSG00000272741 FRMD3 ENSG00000267179 SDHAP2 SMAD1 LONP2 SNX30-DT LINC01144 NAV1 ENSG00000264070 RNA5SP297 ZNF789 HSDL2 AC073896.4 ERMARD ZNF554
PELO POLR3C GLRA1 OMA1 ENSG00000232046 CERS5 VPS53 CPNE3 AL353708.3 CLCC1 METTL5 LINC01409 METTL9 EPC1 TMEM254 ALKBH2 ENSG00000267552 LARP4 LINC00667 COQ3 CCDC178 FTCD ENSG00000206120 PABPC4 GINS4
LAMB1 TGIF2 RNA5SP35 CDC42EP3 WDR55 SBF2-AS1 FKBP7 SUGT1P4-STRA6LP-CCDC180 REEP5 AC051619.4 ENSG00000232504 RNA5SP437 ENSG00000272645 TRAM1 UBE2J1 RUBCN RN7SL3 C17orf75 HNRNPKP3 METTL25 ACAP3 CMTM3 LRRTM3 OAT ABCG2
AC002310.4 ENSG00000268744 ENSG00000274922 VASP KCTD8 ATF7 NEFL PRDX5 API5 EFNA4-EFNA3 ZC3H7B ENSG00000231770 MIR4531 AHRR CELF6 CNBD2 IMP4 HAGH ENSG00000223635 SFPQ CROCCP3 MAHAC RNA5SP531 CDKN1A COX15
SYNJ2BP-COX16 RNA5SP443 CLIP3 NHS EIF2AK4 RAB8A ZIC1 SBNO1-AS1 DDX39A GRAMD1C RUNDC3A SLC25A44 RHBG VIRMA ERC2 RNA5SP71 PYURF EXT2 RNA5SP225 ADAT3 PRKCH ATP6V1E2 TTC7B RNF10 HSD17B14
RNA5SP180 GXYLT2 AL732292.2 MIR181A2HG KLHL7 SNU13 SRSF4 AGAP3 RNA5SP141 MEMO1P4 HS6ST2 TIPE2 ENSG00000249773 ERLIN1 CYREN GALNT12 ENSG00000244036 NOD1 ELAVL1 GFRA2 FTCDNL1 RNA5SP106 TADA1 XYLB CTR9
USP48 SLC25A4 SAXO3 UBE4B ELAVL2 SNAPC5 AC079305.1 BPNT2 UQCC1 ZNF18 DGLUCY MANBAL CPEB1-AS1 PRPF18 ENSG00000180071 PIGO-AS1 STRN3 CLASP1 TRIM27 RNU6-471P RNA5SP444 MIR760 ENSG00000261313 ARHGAP10 CCDC85C
ANXA2R-AS1 RPL29 SCO2 ERC1 HID1 ENSA PJA2 NEUROG2-AS1 RNVU1-14 MACROD1 ERN1 TAB1 PIP4P2 SEC62 CDC42 RNA5SP448 DGCR8 MORF4L1 AC022784.3 UBE2L6 ENSG00000229666 RAB32 LRRC37A17P CISD2 SERPINE2
MON1A FLRT3 ENSG00000177337 ENSG00000223714 ENSG00000283084 ENSG00000258571 ERCC3 RAET1G BPNT1 UHMK1 FKBPL OCEL1 ZNF517 LIMS1 ENSG00000280987 SLX9 CCDC14 CYP7B1 TNS2-AS1 AL162171.1 IFT57 ABHD16A ENSG00000124224 CCDC7 GALNT18
PSMD9 LINC00574 PSD3 PLEKHH1 ALDH3A2 AC011500.3 ENSG00000260735 SH3GLB1 FKBP14 RNA5SP388 NCK1 DMAP1 TTPA GRK6 SPRED2 FBXO3 GCN1 RNA5SP380 NDUFAF4 ENSG00000268173 SNORD25 TMC4 RTN1 MCCC1 ENSG00000261431
TARS2 DISP3 CBFA2T2 DNTTIP1 ENSG00000230910 ISOC2 POLR3K MISO1 RASL11A LOC105369885 INSR ADSL ZNF692-DT TMEM214 UFSP2 ENSG00000171714 HIP1R SOX2-OT DNM1L FAM220A CCDC92B LIMCH1 ENKD1 KLHDC3 INKA1
ZNF697 TAP2 ENSG00000269921 REX1BD MILIP ENSG00000280311 RNF146 GAS5 RCOR3 RNA5SP524 TTC39A TOMM20L ATP2B1 PRR7 ENSG00000228327 CHCHD1 ABI2 SRSF2 RRM1 PSMA1 ANKRD10 ANKRD46 PTHLH MIR1284 VPS35L
PPP3CB-AS1 ENSG00000236713 ZNF607 PCDH15 RNA5SP426 TMEM169 MRPL54 HINT3 STIM2 HACD1 ERGIC3 ZGRF1 CNTN4 AP001432.1 ZNF860 NARS1 CARD8 ID3 PARN CACNB1 TRAPPC13 FLAD1 STX2 ITGB3BP SPAG9
USP14 DAB1 PPP1R36 AKAP1-DT KSR1 BCAR3 RPL38 CCDC159 U2AF2 HADHB CTNND2 CUX1 ABLIM1 ENSG00000254483 COX6A1 CDC14B AC015813.4 RNA5SP103 TBC1D22A ZNF696 SEC14L1 STON1 LINC02236 NSUN5 MIPEP
PFKFB4 AP001107.2 PDLIM3 APBB1 LINC01116 TAF1C NPDC1 GATAD1 NDE1 TOR1A TMEM42 ETNK1 INPP5E DCP1A NMT1 VCPKMT INHBA RRBP1 LINC02716 NFIL3 MIR4522 ADORA2B BMPER RAB11B AC005229.4
PSMB3 NEK3 CIT ABRAXAS1 ENSG00000283208 DACT1 GAMT Z94721.1 CPSF1 RNU6-8 ASB6 CRABP2 ANKRD13C-DT WRAP53 PLPPR5 MAK16 LINC01829 BBS7-DT CDKL1 AL358933.1 SOCS3 PNMA1 KDSR AL627171.1 C11orf98
FBXW9 AC011462.4 RPS8 GATM AC079414.3 ALDH4A1 TMEM87B SH3GL3 HEYL ZNF613 OPRL1 ITGA1 MIR3929 P3H4 SLC25A5 RNA5SP392 AC016738.1 KIF16B NELFCD NMNAT1 TP53I13 RNA5SP441 CTXN2 ATP10D ENSG00000141858
PMS2P3 SDC2 CUEDC1 ENSG00000255439 TLCD4-RWDD3 COMMD2 ERLIN2 UBE2D2 PRRC2B NOP58 KDM2B MMP17 ZNF286A P3H1 APC2 H3P41 RN7SKP110 LEPROT AL390816.2 LINC00339 LEPR CBX1 ARIH1 ZNF503 EIF4G1
MAPKAPK5 TMEM178A MPRIP KANSL1 STIL PINLYP ZNF580 ATP5MF AC114956.3 NPHP3-ACAD11 EIF3L ZNF563 RNU5A-1 ZNF692 RAC3 PLCD3 SMG1P1 OXLD1 TRMT10C MPZL1 IRAK2 RELN FSTL3 MGRN1 TIRAP
YAF2 GLI1 KCNA4 RNA5SP440 ENSG00000283224 DLEU2 SP7 DGKZ AGBL5 VTI1A SF3A3 SLC1A2 ENSG00000259054 C5AR1 CEBPG NEGR1 TGIF1 C4orf36 PLCXD2 REXO5 SCIRT ATRN TCP11L1 TIMMDC1 GRK5
REL F12 NUFIP2 ENSG00000254644 SDAD1 RNA5SP41 VSIG10L ABHD3 ARHGAP31-AS1 PTGS2 AATBC ENSG00000266036 CFAP20 SLC25A5-AS1 HEMK1 RPS7 ENSG00000223734 PTTG1IP STON2 SLC25A6 PLD3 TSPAN5 GHR GLMN METTL15
EIF5 TSTD3 GALNT11 WFDC3 CETN3 ENSG00000233509 RNA5SP223 CTBP1 CPS1 TIPARP NDUFA6 MIR659 NR6A1 EFHD2 CCBE1 CPEB1 ENSG00000255790 AC068205.1 ACAP2 VIPR1 ENSG00000260342 B4GALT1 ENSG00000267750 AC005519.1 CCDC194
RNA5SP506 CDH8 ACBD4 SMARCC2 PLAAT1 SPIRE1 TMEM94 ZNF37BP CDH3 FAT1 MFF PALM2 SEC23A GPN3 RNFT1-DT BPTF TPM1 CFAP69 SLC18B1 UBXN4 CDC73 COG7 STAG1-DT WNT5A HCRTR1
SLC9A1 BCAS4 PIERCE1 IDH1-AS1 RNA5SP353 MRPS23 DCTN6 CACYBP SLC12A9 SNORA24B ENSG00000258446 PFKFB3 CYB561A3 SMIM20 RAPGEF5 AARS2 LENG8 IDH2 PLK2 S100PBP AL392046.1 H4C16 ENSG00000258285 PSMC3IP MUS81
ARMCX5 ADD3 CNKSR3 PPT1 PELI1 ABCC5 EFCAB7 LINC01844 PAQR9-AS1 RNU6-1309P AC083880.1 CLEC16A RBMS3 TOR1AIP1 MPP3 RNU4-40P GPRC5C AC008572.1 LOC124904695 PFKFB3-AS1 TP53I3 ENSG00000206828 LOX CRHR1 ZC3H8
TMUB2 GRAMD1B SLTM LATS2 SEC61G ENSG00000272282 PGAM1 B3GALNT2 SLC39A13 LINC01779 ZWINT ENSG00000259943 UBTF ENSG00000230124 UBB NFIA HSF4 CUTC KANTR PCSK5 RBBP8 LPL MCM4 NFKBIA AQR
RNA5SP508 C1QTNF1 ADISSP SOAT1 FAT4 DACT3 ZNF638 TRAF6 MPP2 REL-DT TRA2A F2R KCTD14 AC079447.1 NAA38 AP4M1 SYNE2 USP25 AC246785.3 GADD45GIP1 PPP1R3B XTBD1 ENSG00000261423 SCD THSD4
FAM151B INO80B ABCC10 NUDCD1 LRRC37A3 SLC6A12 NQO1-DT MIOS MAML2 EPHA5 RSAD1 MKRN2 SATB1 IL1RAP LINC01495 ZNF573 STARD4 WDR31 LIMK2 RBL1 PGBD1 MAFB SRC RETREG2 SUGT1-DT
DIDO1 NUDT17 NICN1 ADRA1A PFAS ISG20L2 IRX5 PALM GLUD1P3 HDAC1 IFI6 ZFHX4 AC026191.1 MTRES1 PDK2 CHCHD6 AGO1 FOXN2 LSM4 KCNH6 PPHLN1 ENSG00000203321 MPI PLEKHA5 TMEM63A
TESK2 NFIX RGL1 SLC43A2 ARHGEF17 RNA5SP391 SLC35F2 DAZAP2 ENSG00000258457 CPSF4 NR0B1 COMTD1 LMNB2 PUM1 DIAPH1 DSEL-AS1 ZC3HAV1L SQSTM1 MYL6 HECW1 RADIL ZNF25-DT STRADA ATMIN UBE2V2
ACAD8 GSTCD PPP6R1 ENSG00000248511 POLH UST FUT4 SAT2 LINC02739 NRG1 TTC4 TTLL1 EIF3G TLX2 AFMID RNH1 ENSG00000249738 NME1 WDR47 RAB2A BIN3 BMI1 FBXO2 BICD2 AL357314.1
MICAL3 POLR2B NFATC3 LDHB AC073263.2 MEF2D THY1 TAFA2 CLN5 BDKRB2 SNHG15 BRIP1 STARD7 SERTAD3 CELF5 GREB1L SH3RF1 DENND2B ZNF205 ERCC6L2 ATP11A AC015802.4 TRMT2A FAM13A ENSG00000234627
RHOBTB1 ALOXE3 SLC2A4 AJ003147.1 CNIH3-AS2 FUZ FBXW8 SRCIN1 HAUS3 CTSA PGD LRRK2 SMTN EHD2 MRGBP DHX40 PTPRG SMG8 ATP6V1H MACROH2A2 ENSG00000237980 MIF4GD-DT TSPAN10 AC008897.2 TRABD2B
SEPTIN10 COASY CHROMR FAAP24 REPS1 FRA10AC1 SPX RNA5SP176 LIG4 CPSF6 C20orf96 AC022098.2 ZFHX4-AS1 CLTB ATP6V0D1-DT DENND4C C19orf47 KCNB1 PDE2A-AS1 AC010761.2 CCNE1 TUBA1B NAA25 LINC00620 RNA5SP195
CCDC106 LGR4-AS1 SLC39A9 AL034548.1 NPRL3 ZC3H10 NSMCE4A TLK1 WDR45 MIR3190 GRPEL1 RPLP0 SEC11A BIN1 RGS19 ENSG00000282527 DPPA4 DMPK RNA5SP53 MIF4GD BDH1 ENSG00000202187 ENSG00000276302 CILK1 RNF20
NBAS AC008443.4 ARK2N RNA5SP301 ASAP3 CDC37 UBXN6 KANSL3 E2F6 MPPED2 ENSG00000214999 ENSG00000279799 SCN9A SPACA6 LRRC58 LRATD1 AC245014.3 UBQLN4 NEK5 ARHGAP42 DUSP1 ATP6V1G2-DDX39B PRKAB1 AMBRA1 RNF185
ENSG00000227671 MIF RBM4B MED11 WDR18 BRD4 SRSF9 CRK ALG3 MIGA1 TNFRSF9 MOSPD3 TPST1 ADH5 RAD54L RNA5SP179 ENSG00000280494 KCNQ2 DCAF10 TXN2 CCDC74A SDK2 XXYLT1 C1orf54 CDS2
NPAS1 AL157904.1 PCOLCE2 ENSG00000277511 ENSG00000259522 AC132872.1 CTNNA1 RNA5SP336 ALDOC BARHL2 RNA5SP493 DCC FOXD3-AS1 ENSG00000272916 SCAMP1-AS1 STAU2 TRAF2 RSPO2 RNA5SP378 TSG101 ZBED8L CNIH2 NIPA1 RPS21 BLMH
PTCD2 MIR4716 EYA3 ANAPC16 THUMPD1 MLEC MED1 GTF3C3 GRM5 ZBTB20 AC243547.2 ARHGAP28 AL008721.2 MELTF RPL39L EDN1 TMEM237 PLEKHA7 PITPNA AL138895.1 ENSG00000230866 RNA5SP329 RNF141 ZNF26 CLPP
COA3 SHF BFAR RBMS3-AS3 ENSG00000105889 WDR82 RHOC SLC29A2 SEC14L5 AC093904.1 TOMM5 EML2 PIP5K1A LRRC8D KCNIP2 BICRAL WDR59 CAND1 PEMT KCNJ11 ZBTB41 TYW1 DPY30 LINC00327 LOC105370061
ZNF579 ZDHHC4 TLDC2 RNA5SP259 AL449266.1 RASSF3-AS1 TXNRD2 ENSG00000259753 PRKG1-AS1 GPER1 MKRN1 FAM13B RER1 NIPSNAP1 AC006449.6 TTLL12 ANO8 AL596087.3 PRPF6 CDK5RAP1 RBM6 ADAP2 ZNF77 SPAG4 TRIM13
SNX30 FAM222A PLLP DUS1L GAN DLGAP5 MTPAP ZNF581 TMEFF1 TMED2 TNNC2 GFER RFXANK ABRAXAS2 ENSG00000270982 ZNF34 PNRC1 ZNF184 GMNN RNA5SP356 COMMD1 EEF2K NBPF11 AC018761.2 LINC00682
ANKRD34C-AS1 WDR5 ENSG00000252211 ZNF212 CYB5D2 TBC1D12 RND3 FGF14 HIRA RNVU1-15 EHD1 GABRA2 SNHG32 ENSG00000279878 RIC8B PMM1 WDR90 MARCHF9 AC012368.1 ACVRL1 COPB1 RPS20 AC010327.5 COPS5 NARS2
